microRNA set: Kank1
Species: Mus musculus
Database: miEAA, NPInter mature

microRNAs (40):
mmu-miR-101a-3p, mmu-miR-124-3p, mmu-miR-182-5p, mmu-miR-183-3p, mmu-miR-1933-3p, mmu-miR-203-3p, mmu-miR-21a-3p, mmu-miR-27a-3p, mmu-miR-27b-3p, mmu-miR-290a-3p, mmu-miR-292a-3p, mmu-miR-293-3p, mmu-miR-297a-3p, mmu-miR-297b-3p, mmu-miR-297c-3p, mmu-miR-31-3p, mmu-miR-323-3p, mmu-miR-335-3p, mmu-miR-466a-3p, mmu-miR-466b-3p, mmu-miR-466c-3p, mmu-miR-466d-3p, mmu-miR-466e-3p, mmu-miR-466l-3p, mmu-miR-467a-3p,
mmu-miR-467b-3p, mmu-miR-467d-3p, mmu-miR-467e-3p, mmu-miR-467g, mmu-miR-494-3p, mmu-miR-543-3p, mmu-miR-5624-3p, mmu-miR-6240, mmu-miR-6540-5p, mmu-miR-669f-3p, mmu-miR-669i, mmu-miR-669j, mmu-miR-669m-3p, mmu-miR-694, mmu-miR-875-3p
